Corticotropin-releasing factor receptor 2 (CRHR2)
Therapeutic Target Database, clinical trial target

Gene: CRHR2
Synonyms: Corticotropin-releasinghormone receptor 2; CRHR2; CRH2 receptor; CRH-R 2; CRF2; CRF-R 2
Class: GPCR secretin
Function: This is a receptor for corticotropin releasing factor. Shows high-affinity crf binding. Also binds to urocortin i, ii and iii. The activity of this receptor is mediated by G proteins which activate adenylyl cyclase.

Drugs by highest clinical status
Phase 2: Urocortin 2 (antagonist); RT-400
Phase 1: NBI-34041 (antagonist)
Terminated: PF-572778 (modulator); SC-241 (modulator)
Investigative: astressin (antagonist)
